Set: Aneurysm of other specified artery
Species: Homo sapiens
Database: Enrichr library PheWeb 2019
Set type: genes mapped to variants associated with a trait
Resource: http://pheweb.sph.umich.edu/

Genes (23):
AKAP12, ALK, CELF4, CTNND2, GPX6, HLA-A, HLA-F, IRAK2, KCNIP1, MCF2L, MRPL39, MSRA, NCOA1, PALS2, RNF39, RP11-505K9.4, RP11-680G10.1, SEMA4F, SLC35G2, SMKR1, TDRD15, TMPRSS15, TNPO1
